ZNF75D (zinc finger protein 75D)
Homo sapiens, ChEA3 tissue library, fibroblast

Content: genes co-expressed with the factor in samples of this tissue

Co-expressed genes (300):
AGPS-DT, SRD5A3P1, AC005189.6, RP11-46D6.4, RP11-820I16.2, AC093850.1, RP11-775B15.3, WDR88, RP11-182I10.1, ANGPTL3, CTD-2278I10.6, RP1-290F12.3, PATE1, RP11-731D1.1, RSL24D1P4, RP11-1081L13.3, RP11-158D2.1, RP11-328C8.2, RP11-20I20.1, RP11-318G8.2, HSPD1P14, RP11-467N20.6, AC090960.1, XTBD1P3, MIA-RAB4B,
HMGN1P24, RP11-690C23.3, RP11-265B8.5, FOXD4L1, RP11-622A1.1, ELL2P3, MTATP6P15, LPIN2, RP11-474L11.5, RPL9P29, RP11-754I20.3, RP11-759F5.1, GNAT3, RPL23AP77, RPL29P14, AC011406.2, RP11-195F19.29, AIFM1P1, SMG1P6, AC002400.1, GAPDHP45, RP11-737O24.3, ZNF12, GLTPP1, ZC3H11A,
CCNYL3, PEX11A, XXBAC-B476C20.10, GCNT1P2, ANKFY1, RP11-386I23.1, UHRF2P1, ZNF510, RP11-426K3.1, OR1H1P, RBL2, TBCEL, RP11-876N24.1, TPT1P1, RP11-459D22.1, SMTNL1, TCP11L2, SNX2P2, RP11-665C16.1, SPDYE20P, SNRPFP4, TCF24, SMC1B, RP11-834C11.7, GCM2,
GIP, PBX1, ABCC12, LRCH2, RP11-272L13.2, FCMR, DAP3P1, ZFP90, CRYGN, PIK3CA, STK24P1, BTF3P12, DDHD1, HMGN2P38, ARHGEF15, RNF103, TRBJ2-4, ARRDC3, ILF2P1, DOCK1, ALX3, TASOR, ANKS6, DPPA5P4, SLC10A5,
RGL4, ARHGEF6, ZBTB41, RP11-281O15.2, AKR1B10P1, BCL2L10, MMP20, MRPL35P3, TAS2R20, CEP192, NSD3, RP1-253B10.1, CEACAMP6, CELP, RP11-588D3.1, AMD1P1, CTD-3214H19.12, RP11-113K21.1, RP11-293B7.1, RP11-293D9.2, GABRA6, RP11-93H10.1, SETBP1, TRBJ2-7, RPL31P13,
CH17-262O2.1, SPACA5, TP53BP1, SUMO2P3, BNIP3L, FCRL3, SOS2, MZF1, RP11-205A8.3, IZUMO1, RP11-720N19.1, RAPGEF6, RASSF5, CTC-539A10.7, AQP7P1, ZNF624, KCNH4, ENDOU, SERPINE4P, UBBP2, SLC35E2B, DPY19L4, RP11-19G24.2, MED28P2, CTB-152G17.4,
PEX12, ZNF229, RP11-445P17.6, SARM1, KCTD1, FOCAD, RP11-332G1.1, FCHSD1, FAM153CP, RP11-367G18.2, GAPDHP42, RP11-211A18.1, RP11-49E18.1, OSBPL9P3, PRAP1, FADS6, ARL5AP3, PARP11, DYNLL1P7, VPS13C, PLIN4, RP11-23E10.4, IRAK1BP1, RP5-967N21.7, PTPN13,
RP11-268I9.1, PDGFRA, USP48, AC104651.2, ZNF552, WSB1, GARIN1A, RGS22, RP11-184I16.3, PTGES3L-AARSD1, OR1J2, NUFIP1P1, CIB3, COG7, NR3C1, API5, ATF4P4, FAM231D, FCF1P5, RP11-104D21.2, RP11-566K11.2, RPL21P66, GRIK4, MTMR9LP, RP11-506B6.7,
THAP3, IRX1P1, RP5-1121H13.1, RBM5, HACE1, RICTOR, RP11-648O15.1, KLHL36, RALGAPB, POM121L6P, WDR19, KARS1P1, FAM91A1, ATP11B, SOAT2, HCFC2, TCEAL3, C2CD4A, CHKB, JAK1, DST, SPATS2, FAM217A, EIF2AK2, CDC40,
HSBP1P2, HMGB3P4, SST, RP11-680L20.1, DNAJC16, ATM, WDR11, PDC, TULP4, MMP27, OTUD1, KRIT1, PIKFYVE, NBEAL1, ANP32BP2, CALM1P2, ZNF343, HPS3, GABRE, RP11-69M1.1, TRGV5P, KLHL24, RP11-114F3.5, OGT, TRGV5,
VWA3A, CCDC14, RP11-137F15.1, EPC2, PRKG1, RASSF8, RP4-800M22.2, HEXD, RP11-115N12.1, IPO7P2, RP11-29H23.7, MYOM1, SH3BP2, FKBP9, IL9RP4, VPS39, LRRC37A16P, AC093106.4, SETD2, MST1, RPS17P14, CCDC144A, SEPTIN10, MEIS3P1, RPL21P126,
KIAA0232, C10orf105, PJA2, BRD7, MTMR3, SMARCE1P4, RPS15AP32, CIBAR1, CTD-2545M3.6, HMGB1P18, RPE, LIPI, PHF2, TBC1D23, STAT2, RP11-203F10.6, IGBP1, CSTF2, BTBD10P1, CTDSP2, MYH13, ERBIN, MTHFD2P6, RPL35P3, BRI3P1
